Organism: Mus musculus
Source: MSigDB 2026.2.Mm, Mammalian Phenotype Ontology

Members (13):
1700028K03Rik, Cdc23, Clspn, Figla, Hormad1, Marf1, Meioc, Meiosin, Patl2, Prdm9, Spin1, Terb1, Ube2s

Gene set: MP_ABNORMAL_FEMALE_MEIOSIS_I_ARREST
any anomaly in the process in which oocytes stop at the diplotene stage of meiosis I and lie dormant, often for long periods of time
Exact source: MP:0010767
